Organism: Homo sapiens
Source: Enrichr library Rare Diseases AutoRIF ARCHS4 Predictions
Set type: genes associated with a disease
Resource: https://amp.pharm.mssm.edu/geneshot/

Genes (200):
HMBS, GYPC, KCNH2, WDR81, SMAP2, MOB3C, HBM, ATXN2L, HBQ1, ZNF592, IL17RA, TRIM25, SLC25A37, TLN1, HBA1, UBXN6, PBX2, RAB3IL1, NUCB1, UPF1, XPO6, PICALM, GNAI2, PPP3R1, ANAPC2,
THEMIS2, STK40, CYP4F3, SPTB, ADIPOR1, MYO9B, IKBKG, RNF10, TREML2, KLF1, PRKACA, SLFN14, FBRS, HBD, BCL2L1, MPP1, SLC25A39, PKLR, HK1, CLASRP, ARRB2, RXRA, MYO18A, ARHGEF2, UNC13D,
ALAD, ALDH4A1, PLEKHM2, EPB42, CTDSP1, TFE3, KLF13, PGLYRP1, STAT6, KHNYN, OGDH, LDB1, MED25, AGPAT3, UBR4, REXO1, MARCHF8, TGFB1, GRINA, SUN2, RHAG, STAT5B, ERMAP, TFRC, TMBIM1,
NBEAL2, DCAF15, CHST15, SBNO2, TLCD4, WNK1, FKBP8, PIM1, ABTB1, RILP, NADK, ATG9A, NCOA4, ANXA11, DENND4B, LPIN2, ARAP1, MKNK2, OGFR, IQSEC1, XAB2, ZNF865, STIM1, XPO7, BCL6,
STOM, EIF2AK1, PIGQ, OSBP2, ELL, GMPR, HIRA, PPP6R1, FECH, GLT1D1, TMEM127, WBP2, MAFG, NATD1, MFN2, PPP1R9B, PTK2B, SH3BP5L, FBXO7, FURIN, DYSF, DNM2, TMEM63B, VASP, WDTC1,
BAG6, OR2W3, CMTR1, TAL1, TRAPPC14, XK, SPTA1, IFIT1B, IGF2R, NIBAN1, TMEM164, TAOK2, HBBP1, TSPO2, TESC, ABCA7, ANK1, TYK2, FOXO4, HEMGN, RBM38, ABCB10, ISY1-RAB43, KEL, GYPA,
ATXN7L3, PACSIN2, GAK, MAN2A2, HCK, NOP9, BLVRB, DMTN, MAP2K3, LRP10, RANBP10, GRK2, GNB2, AP5B1, EHBP1L1, MIMS2, ELF4, ACSL1, RNF123, FAM53B, GTPBP2, PNPLA6, STAT5A, TMCC2, MINK1,
HBB, PRKCD, STXBP2, PHOSPHO1, MAPKAPK2, NCF2, UBN1, TRIM10, AHSP, USP19, PPP6R2, DIAPH1, R3HDM4, ILRUN, TRAPPC10, STK11, GRK6, BSG, KAT2B, SLC66A2, BMP2K, TMEM140, USF2, UBAC1, ZER1

Gene set: Hereditary elliptocytosis
